Organism: Homo sapiens
Source: ChEA3 tissue library, upper GI
Content: genes co-expressed with the factor in samples of this tissue

Co-expressed genes (300):
LL0XNC01-131B10.2, PABPC1P12, CEACAMP10, EPHA8, KIF9, RP11-364M6.1, CIMIP2C, PDE6D, SIRT5, HNRNPKP3, DASS-23B5.1, SDSL, CCP110, LRRC63, RP1-152L7.5, HOMER1, MBNL3, ARMH1, TRIM54, STEAP2, HENMT1, IL17RE, SLC10A5, ARL4C, SLC52A1,
VPS37C, RBKS, FUT2, RFX8, CEP20, LYPD6B, EID3, TSPAN13, NAIF1, GJB4, CFAP46, ENTPD1, SYT9, EIF1AD, CYC1, OR7E36P, BBS5, RSU1, PCYT2, ALG2, ABLIM3, RRP9, CTNNBL1, TSSC2, MINDY2,
RPL39P5, RPS23P8, TCF20, PRELID3B, CALML4, MTERF1, NOL3, RP11-467J12.4, HSD17B10, OSTC, D2HGDH, SLC25A1, CDH12, SLC51A, PTPRT, MGC2752, RP11-343H5.4, AC244489.1, NPIPA8, TUBGCP2, ZMAT5, DUSP14, SPTA1, PDE9A, AFF1,
SCX, COX6C, ADAM11, LECT2, RP11-17M15.2, DEFB1, DHCR7, ZNF408, STAM2, LDAH, RPL7L1, GCSHP5, CABP7, KMO, METAP1, TXNDC9, ACP7, TTC21A, YIF1B, ZNF263, AGTPBP1, LYARP1, BARX2, MARVELD3, ATP5F1E,
TLR3, CLEC12A, RPS12P26, SLAMF7, SPA17, ANKRD30B, NUDT10, LARP6, EARS2, DCXR, CRYZL1, RALGAPB, SEH1L, LRFN1, TUBG2, CNPY2, DCAF8L2, FAM220A, TRIM27, MASP1, LETM1, FAF2, PRDX3, NECTIN2, HTN3,
MTFR1, UBXN10, ZNF233, CFAP221, CENPBD2P, CD28, TCAM1P, UPK3B, ANKLE2, LA16C-360H6.2, TMEM108, PATL2, TLR1, MECR, CIMIP1, GDAP1, DELE1, RP11-379I19.2, POMZP3, AGAP1, BUB1P1, PPP2R2DP1, RP11-678G14.5, PLA2G1B, RP11-977G19.10,
RP11-440E5.1, RP11-169D4.4, ARHGAP11B, SPG21, RP4-659I19.1, AC079767.3, OR13A1, ARL2BPP7, SAP18P2, DBP, AGGF1P6, RP11-62C3.10, CTB-25J19.1, SLC32A1, STAM, RP4-775C13.2, AC096649.1, HOXD3, ELOC, RP11-328P23.3, CUL3, AC092384.1, SH3BGRL3, RP11-894J14.5, RP1-39G22.4,
DEFB108B, DAZL, ACY1, H2AZP6, TRARG1, ADAMTS7P1, RP11-172C16.5, RP11-148O7.2, POLR2KP2, YTHDF1P1, ARMCX7P, EVI5L, RP11-407N17.2, RP5-998G20.1, RP11-7G12.2, CHCHD4P4, MAPKAP1, CEP120, TAC3, CDV3, RP11-232A1.2, ATP6V1H, RP11-343B22.2, QTRT1P1, C22orf31,
RP11-241M13.2, ACAT2, KIR3DS1, TRAJ33, ECE2, CH507-9B2.3, AC003005.4, RP11-672F9.1, BCRP8, RPL26L1, RP11-131O15.2, INPPL1, STX5, ATP6V0A1, TMPRSS13, RP11-349G13.3, SNRPEP2, AC104073.1, TUFM, VIPAS39, S100A13, CACNG6, AUH, FAR2P2, H3-4,
FAM47A, RBMXL3, KLK15, SCOC, MYL6BP1, RP3-399J4.4, SDHDP2, CTD-3222D19.2, CTC-344H19.6, CLDN3, SRD5A3P1, AC018867.1, SIGLEC10, CDH26, GP9, RP11-697N18.2, SYN2, RP11-212F11.1, LRRC26, DUSP8P2, CEP126, GNG10P1, ALG1L8P, Z98941.1, RP11-382N13.3,
FOXE3, SCLT1, RPS15AP38, WFDC6, FERRY3, RP11-613E4.4, KRTAP21-4P, AC024060.1, RP11-578F21.6, AC017028.1, FKBP1AP2, CHAT, ZNF965P, SLCO1A2, RP11-266I3.9, PCDH8P1, MZT2B, LLNLR-276E7.1, CCDC92B, SPMAP2L, URAD, ELP2, CTSH, GLYATL1P2, LMAN2,
PRB1, RP11-434H6.2, KB-1247B1.1, RXFP4, HIRAP1, RP11-47A17.2, RP11-15J10.9, GAL3ST2, SLC6A7, CH17-5A7.1, RP11-560G2.2, ELOA2, NXPE1, AKAP14, RP11-125O5.2, RP11-1212A22.4, MUC2, CTD-2266L18.1, ETF1P2, TMEM72, TUNAR, TRIM55, GSG1L, NXPE4, CYTH2

Transcription factor: HES6 (hes family bHLH transcription factor 6)
